Organism: Mus musculus
Source: Mouse Genome Informatics, Mammalian Phenotype annotations of single-gene genotypes

Genes whose perturbation gives this phenotype (1):
- Nexmif (neurite extension and migration factor): Nexmif<tm1(KOMP)Wtsi>/Y PMID:31704787

Phenotype: focal hair loss in thorax region
focal absence of hair on the thorax, in those areas where hair is normally expected, resulting in visible patches of skin and uneven spots of hair growth on the body
Identifier: MP:0013117
Parent terms: is a focal hair loss
